Set: regulation of urine volume
Species: Homo sapiens
Database: Harmonizome dataset GO Biological Process Annotations 2023
Description: Any process that modulates the amount of urine excreted from the body over a unit of time. (Gene Ontology, GO_0035809)
Link: http://amigo.geneontology.org/amigo/term/GO_0035809
Set type: biological process
Association: gene-biological process associations from curated gene annotations
Measurement: association by literature curation

Genes (9):
- INPP5K (inositol polyphosphate-5-phosphatase K)
- ADM (adrenomedullin)
- NPPB (natriuretic peptide B)
- HYAL2 (hyaluronidase 2)
- HAS2 (hyaluronan synthase 2)
- NPR1 (natriuretic peptide receptor 1)
- NPR3 (natriuretic peptide receptor 3)
- ADCY6 (adenylate cyclase 6)
- TRPV5 (transient receptor potential cation channel subfamily V member 5)
